Organism: Homo sapiens
Source: Harmonizome dataset DisGeNET Gene-Phenotype Associations
Set type: phenotype
Association: gene-phenotype associations curated from genetic association studies
Measurement: genetic association by data aggregation from genome-wide association and other genetic association studies

Genes (7):
- ACLY (ATP citrate lyase)
- CCL19 (C-C motif chemokine ligand 19)
- CCR7 (C-C motif chemokine receptor 7)
- CXCL8 (C-X-C motif chemokine ligand 8)
- MMP3 (matrix metallopeptidase 3)
- S100A8 (S100 calcium binding protein A8)
- S100A9 (S100 calcium binding protein A9)

Gene set: Knee Symptoms
Link: https://www.disgenet.org/browser/0/1/0/C0745581
